microRNA set: Alpha6-Beta4 Integrin Signaling Pathway
Species: Mus musculus
Database: miEAA, miRPathDB WikiPathways mature

microRNAs (4):
mmu-miR-126a-3p, mmu-miR-140-3p, mmu-miR-23b-5p, mmu-miR-497b
